Organism: Mus musculus
Source: Mouse Genome Informatics, Mammalian Phenotype annotations of single-gene genotypes

Genes whose perturbation gives this phenotype (5):
- Themis (thymocyte selection associated): Themis<tm1Gasc>/Themis<tm1Gasc> PMID:19597499
- Lig4 (ligase IV, DNA, ATP-dependent): Lig4<tm2.1Fwa>/Lig4<tm2.1Fwa> PMID:20133615
- Siglech (sialic acid binding Ig-like lectin H): Siglech<tm1.1Ksat>/Siglech<tm1.1Ksat> PMID:22177923
- Foxp3 (forkhead box P3): Foxp3<tm7.2Ayr>/Foxp3<tm7.2Ayr> PMID:20072126
- Colgalt2 (collagen beta(1-O)galactosyltransferase 2): Colgalt2<tm1.1Hwei>/Colgalt2<tm1.1Hwei> PMID:30355948

Further genes annotated to more specific terms (105):
Aire, Arhgef1, Arpc1b, B4galt3, Bach2, Batf, Bcl2l11, C9orf72, Card11, Carmil2, Ccl27a, Cd1d1, Cd22, Cd247, Cd27, Cd28, Cd38, Cd40lg, Cd5, Cd70, Cd86, Cog6, Ctsl, Cttnbp2, Dcaf15,
Diaph1, Dph6, Duoxa2, E2f1, Elmo1, Fads1, Fgl2, Foxn4, Gm5148, Gmds, Gpr15, H2-Ab1, Hbs1l, Ier3, Ikbkb, Ikbkg, Ikzf1, Il15, Il1rl2, Il2, Il27, Il2rb, Il36g, Itk, Krt1,
Lair1, Lancl2, Lgals9, Lrba, Lrrc8a, Ltn1, Map3k14, Marchf1, Mir125a, Mir146, Mir155, Mmp20, Myct1, Ncf2, Nckap1l, Nfatc1, Nfkb1, Nfkbia, Nup210, Pax5, Pclaf, Pdcd1, Pepd, Pi16, Pik3r1,
Pip4k2c, Ptgdr, Ptpn22, Ptpn6, Rasgrp1, Rwdd1, Sack1h, Sell, Setd5, Siglecg, Sik3, Spred1, Stim1, Sytl1, Tap1, Tespa1, Tgfb1, Thbs1, Tnk2, Tox, Traf3ip3, Trex1, Trim56, Txnip, Usp17lc,
Vdr, Xcl1, Zap70, Zfp335, Zscan10

Phenotype: abnormal regulatory T cell morphology
any structural anomaly of the specialized subpopulation of T cells that act to suppress activation of the immune system and thus maintain immune system homeostasis and prevent pathological self-reactivity; these may include T cells that express the CD8 transmembrane glycoprotein (CD8-positive T cells), those that express CD4 and CD25 (CD4-positive, CD25-positive regulatory T cells or Tregs) and other T cell types that have suppressor function
Identifier: MP:0004941
Synonyms: abnormal regulatory T lymphocyte morphology; abnormal regulatory T-cell morphology; abnormal regulatory T-lymphocyte; abnormal suppressor T cell morphology; abnormal suppressor T cell morphology/development; abnormal suppressor T lymphocyte morphology
Parent terms: is a abnormal T cell morphology
Child terms with annotated genes: abnormal regulatory T cell number (107); abnormal CD4-positive, CD25-positive, alpha-beta regulatory T cell morphology (49)
